Organism: Bos taurus
Source: Gene Ontology annotations
Aspect: biological process
Evidence codes: IEA electronic annotation

Genes annotated directly (1):
- CLCN2 (chloride voltage-gated channel 2): involved in, IEA

Further genes annotated to more specific terms (4):
- BMP5 (bone morphogenetic protein 5)
- BMP6 (bone morphogenetic protein 6)
- DKK3 (dickkopf WNT signaling pathway inhibitor 3)
- WNT4 (Wnt family member 4)

GO term: regulation of aldosterone biosynthetic process
Any process that modulates the frequency, rate or extent of the chemical reactions and pathways resulting in the formation of aldosterone.
Identifier: GO:0032347
Parent terms: is a regulation of ketone biosynthetic process; is a regulation of aldosterone metabolic process; is a regulation of steroid hormone biosynthetic process; is a regulation of alcohol biosynthetic process
Regulates: regulates aldosterone biosynthetic process
Child terms with annotated genes: negative regulation of aldosterone biosynthetic process (2); positive regulation of aldosterone biosynthetic process (2)
